SEPHS2 (Homo sapiens): relations recorded in MSigDB transcription factor motif sets

SEPHS2 has its expression controlled by CEBPA; CEBPB; MECOM; MEIS1; PBX1.